Organism: Homo sapiens
Source: Gene Ontology annotations
Aspect: biological process
Evidence codes: IDA direct assay; IEA electronic annotation; ISS sequence or structural similarity

Genes annotated directly (3):
- SLC22A16 (solute carrier family 22 member 16): involved in, IDA PMID:12089149
- DRD2 (dopamine receptor D2): involved in, IEA
- DRD3 (dopamine receptor D3): involved in, ISS

Further genes annotated to more specific terms (16):
ABCB4 ACACB BEST1 CASR CHRM5 GHRL HRH2 KCNQ1 NHERF1 NMU PNOC SLC26A6 SLC26A7 SLC51A SLC51B UGT1A3

GO term: acid secretion
The controlled release of acid by a cell or a tissue.
Identifier: GO:0046717
Parent terms: is a secretion
Child terms with annotated genes: gastric acid secretion (6); gamma-aminobutyric acid secretion (2); bile acid secretion (6); lactic acid secretion (1); oxalic acid secretion (1)
